Signature: Breast_Iyengar03_7genes_down
Species: Homo sapiens
Database: GeneSigDB
Description: Genes down regulated in MCF-7 breast cancer cells in response to adipocyte-secreted factors
Tissue: Breast
Study organism: Human
Platform: Custom cDNA Array
Source paper: PMID 14508521, Table21

Genes (4):
- BARD1 (BRCA1 associated RING domain 1)
- CDKN2C (cyclin dependent kinase inhibitor 2C)
- CENPF (centromere protein F)
- PRC1 (protein regulator of cytokinesis 1)
